# Ifitm1 co-expressed, Embryonic fibroblasts

Organism: Mus musculus
Source: singleCellBase
Tissue: Embryonic fibroblasts

Markers, PMID 30712874 (36):
Clmp, Cst3, Zic5, Aspg, H19, Gper1, Tgfbi, Mmp13, Serping1, Abi, Akap12, Ifitm2, Fmod, Fbln1, Adm, Sned1, Gja1, Fabp5, Ebf1, Crocc2, Gng11, Scara5, Slc16a2, Ecrg4, 1500009L16Rik,
Ptgis, Ctsh, Ifitm1, Cp, Apod, Zic1, Cemip, Kng2, Zic4, Hif1a, Sfrp4

Papers: Optimal-Transport Analysis of Single-Cell Gene Expression Identifies Developmental Trajectories in Reprogramming
